BIOCARTA_THELPER_PATHWAY
Homo sapiens, MSigDB C2, Enrichment Map gene sets

Genes (6):
- CD2 (CD2 molecule)
- CD3D (CD3 delta subunit of T-cell receptor complex)
- CD3E (CD3 epsilon subunit of T-cell receptor complex)
- CD3G (CD3 gamma subunit of T-cell receptor complex)
- PTPRC (protein tyrosine phosphatase receptor type C)
- THY1 (Thy-1 cell surface antigen)
